ATOSB (Homo sapiens): relations recorded in MSigDB transcription factor motif sets

ATOSB has its expression controlled by DBP; EGR1; EGR2; EGR4; ELF2; GABPA; GABPB2; HIF1A; LEF1; MAF; MAX; MAZ; MYC; MYCN; PAX4; PITX2; PPARA; SP1; SP3; VDR.